tetrapyrrole biosynthetic process
Macaca mulatta, Gene Ontology annotations

The chemical reactions and pathways leading to the formation of tetrapyrroles, natural pigments containing four pyrrole rings joined by one-carbon units linking position 2 of one pyrrole ring to position 5 of the next.

Identifier: GO:0033014
Synonyms: tetrapyrrole anabolism; tetrapyrrole biosynthesis; tetrapyrrole formation; tetrapyrrole synthesis
Parent terms: is a biosynthetic process; is a tetrapyrrole metabolic process
Child terms with annotated genes: porphyrin-containing compound biosynthetic process (19)
Aspect: biological process
Evidence codes: IEA electronic annotation

Genes annotated directly: involved in, IEA (5):
- ALAD (aminolevulinate dehydratase)
- ALAS1 (5'-aminolevulinate synthase 1)
- ALAS2 (5'-aminolevulinate synthase 2)
- HMBS (hydroxymethylbilane synthase)
- UROS (uroporphyrinogen III synthase)

Further genes annotated to more specific terms (14):
- ABCB10 (ATP binding cassette subfamily B member 10)
- ATP5IF1 (ATP synthase inhibitory factor subunit 1)
- COX10 (cytochrome c oxidase assembly factor heme A:farnesyltransferase COX10)
- COX15 (cytochrome c oxidase assembly homolog COX15)
- CPOX (coproporphyrinogen oxidase)
- FECH (ferrochelatase)
- FLVCR1 (FLVCR choline and heme transporter 1)
- FXN (frataxin)
- LOC702608 (transmembrane protein 14B)
- PGRMC1 (progesterone receptor membrane component 1)
- PPOX (protoporphyrinogen oxidase)
- RSAD1 (radical S-adenosyl methionine domain containing 1)
- TMEM14B (transmembrane protein 14B)
- UROD (uroporphyrinogen decarboxylase)
